# inositol-1-diphosphate-2,3,4,5,6-pentakisphosphate diphosphatase activity

Organism: Candida dubliniensis CD36
Source: Gene Ontology annotations
Aspect: molecular function
Evidence codes: IEA electronic annotation

Catalysis of the reaction: 1-diphospho-1D-myo-inositol 2,3,4,5,6-pentakisphosphate + H2O = 1D-myo-inositol 1,2,3,4,5,6-hexakisphosphate + phosphate + 2 H+.

Genes annotated directly (1):
- SIW14 (putative tyrosine protein phosphatase): enables, IEA

Identifier: GO:0052843
Synonyms: inositol 1-diphosphate 2,3,4,5,6-pentakisphosphate 1-diphosphatase activity; inositol 1-pyrophosphate 2,3,4,5,6-pentakisphosphate 1-pyrophosphatase activity
Parent terms: is a inositol diphosphate pentakisphosphate diphosphatase activity
